Transcription factor: ETV7 (ETS variant transcription factor 7)
Species: Homo sapiens
Database: ChEA3 tissue library, lung
Content: genes co-expressed with the factor in samples of this tissue

Co-expressed genes (300):
EPSTI1, IRF7, RTP4, TAP1, ASB2, CMPK2, ISG20, IFI35, LTB, TRBV25-1, IRF2, CXCL10, IFIH1, CXCL11, UBE2L6, GBP5, SP140, PSMB8, LAG3, RPS3AP4, TRIM21, CXCR6, GBP1, OAS2, IFI27,
PTPN7, IGFLR1, RP1-161C16.1, AC067945.3, PLAAT4, IFNL1, IFITM2, BATF, IL17C, PTK2B, PSMB10, LSP1, IL36G, OASL, P2RY10, ISG15, PYCARD, IL2RG, CTD-2158P22.4, AC068724.1, HLA-T, LGALS7, RP11-815I22.1, SSU72P1, SLC71A1,
RPL23AP90, WTAP, GPR25, CTLA4, AC144838.2, AC010894.4, USP18, PIM2, GBP2, RP11-640N20.1, MRPL53P1, TRAT1, RP3-466I7.1, CD200R1, PDCD1, TTC24, RSAD2, AC007395.4, NUTF2P8, HLA-B, SNX20, AP003385.2, IFITM1, ITM2A, ITGAE,
SIRPG, DUOXA2, CD96, PPM1M, PSMA8, TREX1, AHCYP5, TIFA, SKAP1, MAP4K1, LCP1, TRBC2, RPL5P6, ITGB7, RP11-419N10.5, RP11-101K23.1, TRAV22, APOBEC3H, ELF1, DEF6, UBE2D3, IFI16, IL27RA, ORAI1, TANK,
SCB-64M4.1, CLPP, SP110, ADPRM, HLA-A, JAK3, RP11-263C16.2, MAT2B, IFIT2, IL9R, RBM43P1, IRF1, PSME1, IFIT3, DENND2D, EVI2A, RAC2, HNRNPA1P70, NFKBIE, RP1-102G20.2, ABI3, GPR68, LTA, SUSD3, RP1-249H1.3,
APBB1IP, LCK, SIT1, CNOT8, TRBV6-6, LCP2, CMTM3, CTBP2P6, PRPF38AP2, FTH1P22, PRKCQ, UBASH3A, CD5, RP3-337H4.6, HLA-C, KLHDC7B, RHBDD2, TRAC, PSTPIP1, TRAV18, CASP3, GALM, IL26, GUK1, CD53,
CRLF3, PSMB9, MYO7A, APOBEC3G, RPS12P21, TRBV5-1, ARHGDIB, MCUB, PIK3IP1, KMT2E, IFI6, RASGRP1, ARPC2, GFI1, LIMD2, GOLGA7, FBXO6, RASAL3, TRAV13-1, IFNG, UBQLN2, PLEKHF1, RP11-75L1.2, TRBC1, LINC02694,
ST13P21, RHOH, ADORA2A, CCR5, CXCL13, GNGT2, GPBP1, CORO1A, LPXN, ARID5A, TRAFD1, S1PR4, PTPN22, RBPJ, RNASET2, CD6, ABRACL, TYMP, RPL17P25, STK17A, PTPRCAP, HCLS1, JAML, GU182352.1, TERF2IP,
TRAV19, GZMA, SLA, PABPC1P10, NELL2, CNPY3, RPL21P13, RGS19, ADA, IRF9, RCSD1, LSP1P3, ACAP1, GPR171, TBC1D3JP, PHF11, TRAV9-2, ARHGEF3, MX1, PNRC1, IFI44, SELPLG, GMFG, CYTH4, SAMD9L,
RP11-61L23.2, CTBP2P4, FGFR1OP2, RAB9A, TIMM9P2, HMGN4, JAKMIP1, GZMB, CD2, PARP9, INPP5D, LILRP2, ID2, MYO1G, CYTIP, TRBV30, AC097523.1, IFIT1, AC125232.1, STAT5A, TBC1D10C, MOAP1, GIMAP7, CD3E, IL10RB,
ZBTB2, SHFL, LSM3P5, TNFRSF1B, FYN, LPAR2, GTF2B, SERPINB9, TRAV8-3, CD27, SASH3, SEPTIN1, CCT7P1, HMGB1P19, IL16, RPSAP18, STAT1, HNRNPCP7, UBE2D2, TRAV26-2, BTG1, NMI, CCDC12, FGD3, CDC42SE2,
BTG3, FBXO8, CD3D, RPL30P7, ADAM8, CLEC2B, FYB1, LYSMD2, GIMAP4, NEURL3, RPL7AP26, IKZF1, PRMT9, TRAV4, RASSF5, TIPE2, NAALADL1, ADGRG5, RBBP4P4, DAZAP2, ARHGAP9, TINF2, RP11-16E18.1, EDARADD, SAMD9
